# LERFS (lncRNA negative regulator of fibroblast-like synoviocyte migration, SYNCRIP interacting)

Organism: Homo sapiens
Source: LncTarD

Positively regulated targets (1):
- SYNCRIP (synaptotagmin binding cytoplasmic RNA interacting protein): Rheumatoid arthritis, interact with protein, cell migration(+);cell invasion(+);cell proliferation(+); PMID 30198906

Negatively regulated targets (2):
- CDC42 (cell division cycle 42): Rheumatoid arthritis, RNA stability;transcriptional regulation, cell migration(+);cell invasion(+);cell proliferation(+); PMID 30198906
- RAC1 (Rac family small GTPase 1): Rheumatoid arthritis, transcriptional regulation, cell migration(+);cell invasion(+);cell proliferation(+); PMID 30198906
